# bone structure disease

Organism: Drosophila melanogaster
Source: Alliance of Genome Resources disease annotations
Evidence codes: IEA electronic annotation

A bone disease that has material basis in an abnormality in the location or function of the skeletal structure.

Associated genes (1):
- mfas (midline fasciclin): implicated via orthology, IEA based on Postn (Mmu)

Further genes annotated to more specific terms (51):
Abd-B, AdamTS-A, Atg6, Atg7, btl, CG13793, CG1698, CG4733, CG6659, CG7840, CG9701, cher, cos, Crk, csul, csw, Dhc98D, dtr, Elp1, Fkbp14, fne, foi, GlyT, gsb, gsb-n,
gskt, Hml, htl, iav, kat80, kay, Ktch, Mayo, Mhc, nan, NfI, otk, prd, Prestin, run, RunxA, RunxB, S1P, sgg, sima, spri, stl, Timp, Trhn, yki,
Zmynd10

Identifier: DOID:0080010
Synonyms: ABNORMAL BONE STRUCTURE
Parent terms: is a bone disease
Child terms with annotated genes: scoliosis (37); bone deterioration disease (11); spondylosis (2); spondylolysis (1); Spinal Curvatures (39)
